Gene set: leukodystrophy
Species: Homo sapiens
Database: Harmonizome dataset HPO Gene-Disease Associations
Description: A cerebral degeneration characterized by dysfunction of the white matter of the brain. (Human Disease Ontology, DOID_10579)
Link: http://compbio.charite.de/hpoweb/showterm?id=HP:0002415
Set type: phenotype
Association: gene-phenotype associations by mapping disease genes to disease phenotypes
Measurement: association by data aggregation

Genes (38):
- FA2H (fatty acid 2-hydroxylase)
- PLP1 (proteolipid protein 1)
- FBXL4 (F-box and leucine rich repeat protein 4)
- CTC1 (CST telomere replication complex component 1)
- NDUFV1 (NADH:ubiquinone oxidoreductase core subunit V1)
- SAMHD1 (SAM and HD domain containing deoxynucleoside triphosphate triphosphohydrolase 1)
- ABAT (4-aminobutyrate aminotransferase)
- ADAR (adenosine deaminase RNA specific)
- EDNRB (endothelin receptor type B)
- NDUFS1 (NADH:ubiquinone oxidoreductase core subunit S1)
- NDUFAF4 (NADH:ubiquinone oxidoreductase complex assembly factor 4)
- NDUFS4 (NADH:ubiquinone oxidoreductase subunit S4)
- GJC2 (gap junction protein gamma 2)
- SLC16A2 (solute carrier family 16 member 2)
- NDUFS6 (NADH:ubiquinone oxidoreductase subunit S6)
- NDUFB3 (NADH:ubiquinone oxidoreductase subunit B3)
- LMNB1 (lamin B1)
- NDUFV2 (NADH:ubiquinone oxidoreductase core subunit V2)
- PEX1 (peroxisomal biogenesis factor 1)
- NDUFAF2 (NADH:ubiquinone oxidoreductase complex assembly factor 2)
- SOX10 (SRY-box transcription factor 10)
- NDUFA1 (NADH:ubiquinone oxidoreductase subunit A1)
- FOXRED1 (FAD dependent oxidoreductase domain containing 1)
- TUBB4A (tubulin beta 4A class IVa)
- ACOX1 (acyl-CoA oxidase 1)
- POLR3A (RNA polymerase III subunit A)
- HYCC1 (hyccin PI4KA lipid kinase complex subunit 1)
- NDUFA11 (NADH:ubiquinone oxidoreductase subunit A11)
- RNASEH2A (ribonuclease H2 subunit A)
- NDUFB9 (NADH:ubiquinone oxidoreductase subunit B9)
- NDUFS2 (NADH:ubiquinone oxidoreductase core subunit S2)
- NDUFAF5 (NADH:ubiquinone oxidoreductase complex assembly factor 5)
- NDUFS3 (NADH:ubiquinone oxidoreductase core subunit S3)
- NDUFAF3 (NADH:ubiquinone oxidoreductase complex assembly factor 3)
- NUBPL (NUBP iron-sulfur cluster assembly factor, mitochondrial)
- AIMP1 (aminoacyl tRNA synthetase complex interacting multifunctional protein 1)
- HSPD1 (heat shock protein family D (Hsp60) member 1)
- NDUFAF1 (NADH:ubiquinone oxidoreductase complex assembly factor 1)
